Organism: Mus musculus
Source: miEAA, GO Annotations indirect mature

microRNAs (8):
- mmu-miR-150-5p
- mmu-miR-30e-5p
- mmu-miR-324-3p
- mmu-miR-338-3p
- mmu-miR-5107-5p
- mmu-miR-758-3p
- mmu-miR-7b-5p
- mmu-miR-9-5p

microRNA set: negative regulation of mitotic cell cycle phase transition (GO:1901991)
